Organism: Caenorhabditis elegans
Source: Gene Ontology annotations
Aspect: biological process
Evidence codes: IBA biological aspect of ancestor; IMP mutant phenotype

Genes annotated directly (3):
- ced-3 (Cell death protein 3 subunit p17): involved in, IMP (happens during cellular response to manganese ion) PMID:23721876; IBA
- csp-1 (Caspase A subunit p16): involved in, IMP (happens during cellular response to manganese ion) PMID:23721876
- tra-1 (Sex-determining transformer protein 1): involved in, IMP PMID:10458607

GO term: positive regulation of neuron apoptotic process
Any process that activates or increases the frequency, rate or extent of cell death of neurons by apoptotic process.
Identifier: GO:0043525
Synonyms: positive regulation of programmed cell death, neurons; up regulation of neuron apoptosis; up-regulation of neuron apoptosis; upregulation of neuron apoptosis
Parent terms: is a positive regulation of apoptotic process; is a regulation of neuron apoptotic process
Regulates: positively regulates neuron apoptotic process
